MRPL27 (Homo sapiens): relations recorded in curated interaction databases

MRPL27 interacts with ACAD9 (BioGRID) [PMID 32877691]; ACTL6B (BioGRID) [PMID 33961781]; ALYREF (IntAct) [PMID 30833792]; APP (BioGRID) [PMID 21832049]; ATAD3A (IntAct) [PMID 22453275]; AUH (BioGRID) [PMID 32877691]; AURKAIP1 (IntAct/BioGRID) [PMID 29568061, 32737313]; AURKB (IntAct/BioGRID) [PMID 32707033]; C1QBP (BioGRID) [PMID 32877691]; CBX6 (BioGRID) [PMID 33961781]; CDK2 (IntAct/BioGRID) [PMID 26496610]; CHCHD1 (IntAct/BioGRID) [PMID 32737313, 32877691]; COQ8A (IntAct/BioGRID) [PMID 32707033]; COX15 (BioGRID) [PMID 32877691]; CS (BioGRID) [PMID 32877691]; DAP3 (IntAct) [PMID 32737313]; DDX28 (BioGRID) [PMID 32877691]; DPF2 (BioGRID) [PMID 28533407]; EXD2 (BioGRID) [PMID 32877691]; FAHD1 (BioGRID) [PMID 33961781]; FBXO7 (BioGRID) [PMID 27503909]; FHL3 (IntAct/BioGRID) [PMID 25416956, 32296183]; FOXB1 (IntAct/BioGRID) [PMID 25609649]; FTL (BioGRID) [PMID 33961781]; FZR1 (BioGRID) [PMID 33306668].
MRPL27 interacts with GADD45GIP1 (IntAct/BioGRID) [PMID 25278503, 28892042, 32737313, 33961781]; GATD3 (BioGRID) [PMID 32877691]; GFM1 (IntAct/BioGRID) [PMID 32737313, 32877691]; GNL3 (BioGRID) [PMID 33961781]; H1-6 (IntAct/BioGRID) [PMID 24981860]; H1-7 (BioGRID) [PMID 33961781]; H2AC11 (BioGRID) [PMID 33961781]; H2AC13 (BioGRID) [PMID 33961781]; H2AC15 (BioGRID) [PMID 33961781]; H2AC16 (BioGRID) [PMID 33961781]; H2AC17 (BioGRID) [PMID 33961781]; H2AC4 (BioGRID) [PMID 33961781]; H2AC8 (BioGRID) [PMID 33961781]; HINT2 (BioGRID) [PMID 32877691]; HNF4A (BIND) [PMID 14988562]; HNRNPA1 (BioGRID) [PMID 26186194]; HNRNPU (IntAct/BioGRID) [PMID 26496610, 33961781]; HSCB (BioGRID) [PMID 33957083]; HSPD1 (IntAct/BioGRID) [PMID 29568061]; KBTBD7 (IntAct/BioGRID) [PMID 28514442, 33961781]; KIF11 (IntAct/BioGRID) [PMID 26496610]; LIN28A (BioGRID) [PMID 33961781]; LRPPRC (BioGRID) [PMID 32877691]; LRRK2 (IntAct) [PMID 31046837]; MALSU1 (IntAct/BioGRID) [PMID 28892042, 33961781].
MRPL27 interacts with MAST1 (IntAct/BioGRID) [PMID 32707033]; MCUB (BioGRID) [PMID 32877691]; MCUR1 (BioGRID) [PMID 32877691]; MDH2 (BioGRID) [PMID 32877691]; METTL15 (BioGRID) [PMID 32877691]; METTL17 (BioGRID) [PMID 32877691]; MGST3 (IntAct) [PMID 29568061]; MIEF1 (IntAct) [PMID 28892042]; MRM1 (BioGRID) [PMID 29568061]; MRPL1 (BioGRID) [PMID 33961781]; MRPL10 (IntAct/BioGRID) [PMID 25278503, 28514442, 28892042, 32737313, 33961781]; MRPL11 (IntAct/BioGRID) [PMID 25278503, 28892042, 32737313, 32877691, 33961781]; MRPL12 (IntAct/BioGRID) [PMID 28514442, 32737313, 33961781]; MRPL13 (IntAct/BioGRID) [PMID 24981860, 25278503, 28892042, 32737313, 33961781]; MRPL14 (IntAct) [PMID 25278503, 28892042, 32737313]; MRPL15 (IntAct/BioGRID) [PMID 24981860, 25278503, 28892042, 32737313, 33961781]; MRPL16 (IntAct/BioGRID) [PMID 19497863, 25278503, 28892042, 32737313, 33961781]; MRPL17 (IntAct/BioGRID) [PMID 24981860, 25278503, 28892042, 32737313, 33961781]; MRPL18 (IntAct/BioGRID) [PMID 24981860, 25278503, 28892042, 33961781]; MRPL19 (IntAct/BioGRID) [PMID 24981860, 25278503, 28892042, 32737313, 33961781]; MRPL2 (IntAct/BioGRID) [PMID 25278503, 28892042, 32737313, 33961781]; MRPL20 (IntAct/BioGRID) [PMID 24981860, 25278503, 28892042, 32737313, 33961781]; MRPL21 (IntAct/BioGRID) [PMID 24981860, 25278503, 28892042, 32737313, 33961781]; MRPL22 (IntAct/BioGRID) [PMID 25278503, 28892042, 33961781]; MRPL23 (IntAct/BioGRID) [PMID 25278503, 28892042, 32737313, 33961781].
MRPL27 interacts with MRPL24 (IntAct/BioGRID) [PMID 25278503, 28892042, 32737313, 33961781]; MRPL28 (IntAct/BioGRID) [PMID 24981860, 25278503, 26186194, 28514442, 28892042, 32737313 and 1 more]; MRPL3 (IntAct/BioGRID) [PMID 25278503, 28892042, 32737313, 33961781]; MRPL30 (IntAct/BioGRID) [PMID 25278503, 28892042, 32737313, 33961781]; MRPL32 (IntAct/BioGRID) [PMID 25278503, 28892042, 32737313, 33961781]; MRPL33 (IntAct/BioGRID) [PMID 19497863, 25278503, 28892042, 32737313, 33961781]; MRPL34 (IntAct/BioGRID) [PMID 25278503, 28892042, 32737313, 33961781]; MRPL35 (IntAct/BioGRID) [PMID 25278503, 28514442, 28892042, 32737313, 33961781]; MRPL36 (IntAct) [PMID 25278503, 28892042, 32737313]; MRPL37 (IntAct/BioGRID) [PMID 25278503, 26186194, 28514442, 28892042, 32737313, 33961781]; MRPL38 (IntAct/BioGRID) [PMID 24981860, 25278503, 28892042, 32737313, 33961781]; MRPL39 (IntAct/BioGRID) [PMID 24981860, 25278503, 26186194, 28514442, 28892042, 32737313 and 1 more]; MRPL4 (IntAct/BioGRID) [PMID 19497863, 24981860, 25278503, 26186194, 28514442, 28892042 and 2 more]; MRPL40 (IntAct/BioGRID) [PMID 25278503, 28892042, 32737313, 33961781]; MRPL41 (IntAct/BioGRID) [PMID 25278503, 28514442, 28892042, 32737313, 33961781]; MRPL42 (IntAct/BioGRID) [PMID 25278503, 28514442, 28892042, 32737313, 33961781]; MRPL43 (IntAct/BioGRID) [PMID 24981860, 25278503, 28892042, 32737313, 33961781]; MRPL44 (IntAct/BioGRID) [PMID 24981860, 25278503, 28892042, 32737313, 33961781]; MRPL45 (IntAct/BioGRID) [PMID 24981860, 25278503, 28892042, 32737313, 33961781]; MRPL46 (IntAct/BioGRID) [PMID 25278503, 28892042, 32737313, 33961781]; MRPL47 (IntAct/BioGRID) [PMID 25278503, 26186194, 28514442, 28892042, 32737313, 33961781]; MRPL48 (IntAct/BioGRID) [PMID 25278503, 28892042, 32737313, 33961781]; MRPL49 (IntAct/BioGRID) [PMID 24981860, 25278503, 28892042, 32737313, 33961781]; MRPL50 (IntAct/BioGRID) [PMID 24981860, 25278503, 26496610, 28514442, 28892042, 32737313 and 1 more]; MRPL51 (IntAct/BioGRID) [PMID 25278503, 28892042, 32737313, 33961781].
MRPL27 interacts with MRPL52 (IntAct/BioGRID) [PMID 25278503, 28892042, 33961781]; MRPL53 (IntAct/BioGRID) [PMID 25278503, 28892042, 32737313, 33961781]; MRPL54 (IntAct/BioGRID) [PMID 28892042, 32737313, 33961781]; MRPL55 (IntAct/BioGRID) [PMID 28892042, 32737313, 33961781]; MRPL57 (IntAct/BioGRID) [PMID 25278503, 28892042, 32737313, 33961781]; MRPL58 (IntAct/BioGRID) [PMID 20186120, 25278503, 28892042, 32737313, 32877691, 33961781]; MRPL9 (IntAct/BioGRID) [PMID 24981860, 25278503, 26496610, 28892042, 32737313, 33961781]; MRPS10 (IntAct) [PMID 32737313]; MRPS11 (IntAct) [PMID 32737313]; MRPS12 (IntAct/BioGRID) [PMID 32737313, 32877691]; MRPS14 (IntAct) [PMID 32737313]; MRPS15 (IntAct) [PMID 32737313]; MRPS16 (IntAct) [PMID 32737313]; MRPS17 (IntAct) [PMID 32737313]; MRPS18A (IntAct/BioGRID) [PMID 24981860, 25278503, 28892042, 32737313, 33961781]; MRPS18B (IntAct) [PMID 32737313]; MRPS18C (IntAct) [PMID 32737313]; MRPS2 (IntAct) [PMID 32737313]; MRPS21 (IntAct) [PMID 32737313]; MRPS22 (IntAct) [PMID 32737313]; MRPS23 (IntAct) [PMID 32737313]; MRPS24 (IntAct) [PMID 32737313]; MRPS25 (IntAct) [PMID 32737313]; MRPS26 (IntAct/BioGRID) [PMID 32737313, 32877691]; MRPS27 (IntAct) [PMID 32737313].
MRPL27 interacts with MRPS28 (IntAct) [PMID 32737313]; MRPS30 (IntAct/BioGRID) [PMID 25278503, 26186194, 28514442, 28892042, 32737313, 33961781]; MRPS31 (IntAct) [PMID 32737313]; MRPS33 (IntAct) [PMID 32737313]; MRPS34 (IntAct) [PMID 32737313]; MRPS35 (IntAct) [PMID 32737313]; MRPS5 (IntAct) [PMID 32737313]; MRPS6 (IntAct) [PMID 32737313]; MRPS7 (IntAct) [PMID 32737313]; MRPS9 (IntAct) [PMID 32737313]; MRRF (BioGRID) [PMID 32877691]; MSI1 (BioGRID) [PMID 33961781]; MTERF3 (BioGRID) [PMID 32877691]; MTG1 (BioGRID) [PMID 32877691]; MTG2 (BioGRID) [PMID 32877691]; MTIF2 (BioGRID) [PMID 32877691]; MTIF3 (BioGRID) [PMID 32877691]; MTNAP1 (BioGRID) [PMID 32877691]; MTRES1 (BioGRID) [PMID 32877691]; MTRF1 (BioGRID) [PMID 32877691]; MTRF1L (BioGRID) [PMID 32877691]; MTRFR (BioGRID) [PMID 32877691]; MYC (BioGRID) [PMID 35013218]; MYCN (BioGRID) [PMID 35013218]; NDUFAB1 (IntAct) [PMID 28892042].
MRPL27 interacts with NEIL1 (BioGRID) [PMID 33961781]; NFX1 (BioGRID) [PMID 31059266]; NGRN (BioGRID) [PMID 32877691]; NHP2 (BioGRID) [PMID 24981860]; OXA1L (BioGRID) [PMID 33961781]; PABPC1 (IntAct) [PMID 26496610]; PCCA (BioGRID) [PMID 33961781]; PCCB (BioGRID) [PMID 33961781]; PDGFB (IntAct/BioGRID) [PMID 28514442]; PDK1 (IntAct/BioGRID) [PMID 29568061]; PIPSL (BioGRID) [PMID 33961781]; PMPCA (BioGRID) [PMID 32877691]; PMPCB (BioGRID) [PMID 32877691]; PRKAB2 (IntAct/BioGRID) [PMID 32707033]; PRR3 (BioGRID) [PMID 33961781]; PTCD3 (IntAct) [PMID 32737313]; RBMS2 (BioGRID) [PMID 33961781]; RBMS3 (BioGRID) [PMID 33961781]; RC3H1 (BioGRID) [PMID 30209976]; RC3H2 (BioGRID) [PMID 30209976]; RECQL4 (BioGRID) [PMID 29229926]; RHOG (BioGRID) [PMID 31871319]; RIGI (BioGRID) [PMID 32513696]; RNF4 (BioGRID) [PMID 29180619]; RPL10 (BioGRID) [PMID 33961781].
MRPL27 interacts with RPL13 (IntAct/BioGRID) [PMID 26186194, 28514442, 33961781]; RPL13A (BioGRID) [PMID 33961781]; RPL17 (BioGRID) [PMID 33961781]; RPL18 (IntAct/BioGRID) [PMID 28514442]; RPL19 (BioGRID) [PMID 33961781]; RPL23AP32 (BioGRID) [PMID 33961781]; RPL35 (BioGRID) [PMID 33961781]; RPL37 (BioGRID) [PMID 33961781]; RPL6 (BioGRID) [PMID 26186194]; RPL7 (IntAct/BioGRID) [PMID 28514442]; RPLP0 (BioGRID) [PMID 33961781]; RPS19 (BioGRID) [PMID 33961781]; RPS2 (BioGRID) [PMID 33961781]; RPS3A (BioGRID) [PMID 33961781]; RPS6 (IntAct/BioGRID) [PMID 29568061]; RPS6KA5 (IntAct/BioGRID) [PMID 32707033]; RPS8 (IntAct/BioGRID) [PMID 26186194, 28514442, 33961781]; RPS9 (BioGRID) [PMID 33961781]; SLIRP (BioGRID) [PMID 32877691]; SRSF10 (BioGRID) [PMID 24981860]; SRSF3 (BioGRID) [PMID 33961781]; SSBP1 (BioGRID) [PMID 24981860, 32877691]; TACO1 (BioGRID) [PMID 32877691]; TBRG4 (BioGRID) [PMID 32877691]; THAP3 (BioGRID) [PMID 33961781].
MRPL27 interacts with THOC2 (IntAct/BioGRID) [PMID 26496610]; TMEM70 (BioGRID) [PMID 32877691]; TRA2A (BioGRID) [PMID 24981860]; TRA2B (BioGRID) [PMID 24981860]; TRMT61B (IntAct/BioGRID) [PMID 29568061]; TRUB2 (BioGRID) [PMID 32877691]; TSFM (BioGRID) [PMID 32877691]; TUFM (BioGRID) [PMID 32877691]; UBC (BioGRID) [PMID 16196087]; VWA8 (BioGRID) [PMID 32877691]; YBX1 (IntAct/BioGRID) [PMID 22118625, 33961781, 35271311]; YBX2 (BioGRID) [PMID 33961781]; ZNF185 (BioGRID) [PMID 33961781]; ZNF22 (BioGRID) [PMID 26186194]; ZNF274 (IntAct/BioGRID) [PMID 28514442, 33961781]; ZRANB1 (BioGRID) [PMID 35944360]; ZZEF1 (BioGRID) [PMID 33961781].
MRPL27 is in a complex with DAP3 (CORUM) [PMID 14681386]; GADD45GIP1 (IntAct) [PMID 14681455, 25838379, 26789594, 27023846]; KGD4 (CORUM) [PMID 14681386]; LACTB (CORUM) [PMID 14681386]; MRPL1 (IntAct/CORUM) [PMID 14681386, 14681455, 25838379, 26789594, 27023846]; MRPL10 (IntAct/CORUM) [PMID 14681386, 14681455, 25838379, 26789594, 27023846]; MRPL11 (IntAct/CORUM) [PMID 14681386, 14681455, 25838379, 26789594, 27023846]; MRPL12 (IntAct/CORUM) [PMID 14681386, 14681455, 25838379, 26789594, 27023846]; MRPL13 (IntAct/CORUM) [PMID 14681386, 14681455, 25838379, 26789594, 27023846]; MRPL14 (IntAct/CORUM) [PMID 14681386, 14681455, 25838379, 26789594, 27023846]; MRPL15 (IntAct/CORUM) [PMID 14681386, 14681455, 25838379, 26789594, 27023846]; MRPL16 (IntAct/CORUM) [PMID 14681386, 14681455, 25838379, 26789594, 27023846]; MRPL17 (IntAct/CORUM) [PMID 14681386, 14681455, 25838379, 26789594, 27023846]; MRPL18 (IntAct/CORUM) [PMID 14681386, 14681455, 25838379, 26789594, 27023846]; MRPL19 (IntAct/CORUM) [PMID 14681386, 14681455, 25838379, 26789594, 27023846]; MRPL2 (IntAct/CORUM) [PMID 14681386, 14681455, 25838379, 26789594, 27023846]; MRPL20 (IntAct/CORUM) [PMID 14681386, 14681455, 25838379, 26789594, 27023846]; MRPL21 (IntAct/CORUM) [PMID 14681386, 14681455, 25838379, 26789594, 27023846]; MRPL22 (IntAct/CORUM) [PMID 14681386, 14681455, 25838379, 26789594, 27023846]; MRPL23 (IntAct/CORUM) [PMID 14681386, 14681455, 25838379, 26789594, 27023846]; MRPL24 (IntAct/CORUM) [PMID 14681386, 14681455, 25838379, 26789594, 27023846]; MRPL28 (IntAct/CORUM) [PMID 14681386, 14681455, 25838379, 26789594, 27023846]; MRPL3 (IntAct/CORUM) [PMID 14681386, 14681455, 25838379, 26789594, 27023846]; MRPL30 (IntAct/CORUM) [PMID 14681386, 14681455, 25838379, 26789594, 27023846]; MRPL32 (IntAct/CORUM) [PMID 14681386, 14681455, 25838379, 26789594, 27023846].
MRPL27 is in a complex with MRPL33 (IntAct/CORUM) [PMID 14681386, 14681455, 25838379, 26789594, 27023846]; MRPL34 (IntAct/CORUM) [PMID 14681386, 14681455, 25838379, 26789594, 27023846]; MRPL35 (IntAct/CORUM) [PMID 14681386, 14681455, 25838379, 26789594, 27023846]; MRPL36 (IntAct/CORUM) [PMID 14681386, 14681455, 25838379, 26789594, 27023846]; MRPL37 (IntAct/CORUM) [PMID 14681386, 14681455, 25838379, 26789594, 27023846]; MRPL38 (IntAct/CORUM) [PMID 14681386, 14681455, 25838379, 26789594, 27023846]; MRPL39 (IntAct/CORUM) [PMID 14681386, 14681455, 25838379, 26789594, 27023846]; MRPL4 (IntAct/CORUM) [PMID 14681386, 14681455, 25838379, 26789594, 27023846]; MRPL40 (IntAct/CORUM) [PMID 14681386, 14681455, 25838379, 26789594, 27023846]; MRPL41 (IntAct/CORUM) [PMID 14681386, 14681455, 25838379, 26789594, 27023846]; MRPL42 (IntAct/CORUM) [PMID 14681386, 14681455, 25838379, 26789594, 27023846]; MRPL43 (IntAct/CORUM) [PMID 14681386, 14681455, 25838379, 26789594, 27023846]; MRPL44 (IntAct/CORUM) [PMID 14681386, 14681455, 25838379, 26789594, 27023846]; MRPL45 (IntAct/CORUM) [PMID 14681386, 14681455, 25838379, 26789594, 27023846]; MRPL46 (IntAct/CORUM) [PMID 14681386, 14681455, 25838379, 26789594, 27023846]; MRPL47 (IntAct/CORUM) [PMID 14681386, 14681455, 25838379, 26789594, 27023846]; MRPL48 (IntAct/CORUM) [PMID 14681386, 14681455, 25838379, 26789594, 27023846]; MRPL49 (IntAct/CORUM) [PMID 14681386, 14681455, 25838379, 26789594, 27023846]; MRPL50 (IntAct/CORUM) [PMID 14681386, 14681455, 25838379, 26789594, 27023846]; MRPL51 (IntAct/CORUM) [PMID 14681386, 14681455, 25838379, 26789594, 27023846]; MRPL52 (IntAct/CORUM) [PMID 14681386, 14681455, 25838379, 26789594, 27023846]; MRPL53 (IntAct/CORUM) [PMID 14681386, 14681455, 25838379, 26789594, 27023846]; MRPL54 (IntAct/CORUM) [PMID 14681386, 14681455, 25838379, 26789594, 27023846]; MRPL55 (IntAct/CORUM) [PMID 14681386, 14681455, 25838379, 26789594, 27023846]; MRPL57 (IntAct) [PMID 14681455, 25838379, 26789594, 27023846].
MRPL27 is in a complex with MRPL58 (IntAct) [PMID 14681455, 25838379, 26789594, 27023846]; MRPL9 (IntAct/CORUM) [PMID 14681386, 14681455, 25838379, 26789594, 27023846]; MRPS10 (CORUM) [PMID 14681386]; MRPS11 (CORUM) [PMID 14681386]; MRPS12 (CORUM) [PMID 14681386]; MRPS14 (CORUM) [PMID 14681386]; MRPS15 (CORUM) [PMID 14681386]; MRPS16 (CORUM) [PMID 14681386]; MRPS17 (CORUM) [PMID 14681386]; MRPS18A (IntAct/CORUM) [PMID 14681386, 14681455, 25838379, 26789594, 27023846]; MRPS18B (CORUM) [PMID 14681386]; MRPS18C (CORUM) [PMID 14681386]; MRPS2 (CORUM) [PMID 14681386]; MRPS21 (CORUM) [PMID 14681386]; MRPS22 (CORUM) [PMID 14681386]; MRPS23 (CORUM) [PMID 14681386]; MRPS24 (CORUM) [PMID 14681386]; MRPS25 (CORUM) [PMID 14681386]; MRPS26 (CORUM) [PMID 14681386]; MRPS27 (CORUM) [PMID 14681386]; MRPS28 (CORUM) [PMID 14681386]; MRPS30 (IntAct/CORUM) [PMID 14681386, 14681455, 25838379, 26789594, 27023846]; MRPS31 (CORUM) [PMID 14681386]; MRPS33 (CORUM) [PMID 14681386]; MRPS34 (CORUM) [PMID 14681386].
MRPL27 is in a complex with MRPS35 (CORUM) [PMID 14681386]; MRPS5 (CORUM) [PMID 14681386]; MRPS6 (CORUM) [PMID 14681386]; MRPS7 (CORUM) [PMID 14681386]; MRPS9 (CORUM) [PMID 14681386].